Transcription factor: HMBOX1 (homeobox containing 1)
Species: Homo sapiens
Database: ChEA3 tissue library, brain
Content: genes co-expressed with the factor in samples of this tissue

Co-expressed genes (300):
N4BP2L2, AC108938.5, ASTN2, C4BPB, FAM228B, PELI2, FRYL, SLC22A25, WDPCP, RPAP2, ZNF22, CYSLTR1, FRK, SHISA9, NUDT3, KIF21A, RP11-153M7.3, UBR1, MIPOL1, BRD10, CCDC122, RP11-749H20.3, PARP15, CFAP69, FAM241A,
RASEF, UBE2W, KPNA5, TMEM212, AL023806.1, ZNF471, AKR1B15, CHD9, ERVW-1, MORC4, HTN1, SPATA6L, PATE4, SFT2D2, PHC3, SULT1B1, EFR3B, MACF1, APOL4, TRAPPC3L, ACSM2A, BLOC1S6, ZSCAN30, TMEM182, ZNF638,
NEDD4, MYO9A, TCAF2, CTSC, FSIP2, TBC1D8B, KMT2C, PHIP, RP11-436M15.1, TIGD1, KYNU, TAOK1, ABCC9, CFLAR, MDM4, RP11-124L9.2, ZNF292, ANKRD36BP2, ZNF460, RPL7P21, ABCA9, ORC4, LIMS3, ZNF37A, RDH16,
RP11-15B17.2, POTEC, INTU, SEPTIN14P4, MCTP2, XAF1, ZC3H11D, CCND2, TMEM45A, NBEAL1, DST, MAP1B, REXO1L1P, CCDC125, MARCHF1, SHC4, PPP1R12A, FBXO15, SOD2, CCDC30, ARHGAP15, PIK3CA, WHAMMP3, ASB3, KCNE4,
DELEC1, SRSF6, DMXL2, VMP1, ATP9B, KLRD1, RGPD5, OPHN1, TNRC6B, GBP4, TCF4, TPH2, GALR1, IL1RAPL1, RP11-395C17.1, RP4-609E1.2, FTO, LY6G6F, TANC2, VPS13B, ADAM32, CSPG4P12, GADL1, NPAP1, FER,
CYCSP28, RP1-76C18.1, KCNMB3, CFAP54, PRKG2, LINC02898, CAPS2, TP53BP1, CYP3A5, TSPY2, NTRK3, REL, NXNL2, KMT2E, NEMF, ANKRD36, VPS13C, C8orf34, ANKRD36C, PHACTR1, EYS, GOLGB1, FMO5, TPTEP1, UGGT2,
TOGARAM1, TTN, CCDC88A, SLFN12L, NOS1, CPN2, AC008072.1, FSD1L, BAZ2B, NOPCHAP1, HTN3, MYLK3, MGAT4C, PGBD2, ATP10B, LDHAL6CP, ASPA, ANKRD12, OGA, ADAMTSL3, EPHA6, ACSM2B, ADGRB3, KBTBD6, TPD52L1,
AP002962.1, GPR155, ZNF652, ZNF233, FCRL5, ACOT11, EML6, PIK3C3, SHPRH, EYA3, ZNF99, DUX4L17, RP11-386I23.1, MAGI2, UBE3A, RB1CC1, PTEN, ZNF519, RIMS2, RNASEL, DUSP11, ANKRD44, TECRL, RAB3D, MAPK1IP1L,
MPV17L, EFCAB6, DNAJB4, BMS1P1, ALPK1, HERC1, PLEKHA5, RGPD6, UNC79, GSG1, LCLAT1, PPIP5K2, CFAP221, APC, CSPP1, NFAT5, ASB4, PUS7L, CLN5, CAPRIN2, AGO3, BICD1, KCNV1, TOGARAM2, AOPEP,
KIAA1328, ODF2L, TGIF2P1, CTSLP8, CSNK1A1, ALG11, RP11-248C1.3, UBE2V1P1, RP11-568K15.1, KLF8, SMG1, RP11-526A4.1, SMG1P1, ZNF814, WDR17, CEP350, RP11-1223D19.1, SPINK7, SZT2, BLZF2P, IGFL4, POU5F2, PCDH9, HSD17B2, ZNF774,
SCART1, KANSL1L, RP11-484L7.2, SCN9A, ANKRD36B, JAKMIP2, NEK1, ARID4A, REV3L, GPATCH2L, ABCA6, CDKL5, ZNF562, AKT3, DUTP4, TMC2, RP11-402D21.3, ZNF224, USP34, PPP1R9A, TPR, SPCS2P3, CTD-2554C21.2, CDC42BPA, NME7,
KLHL12, B4GALNT2, EFCAB3, ZMYM2, SLC16A7, TEX35, ABO, CFTR, ARIH1, FAM234B, RP11-536C10.3, SFMBT2, USP24, SPTLC3, ZNF624, CEP126, NYAP2, TBC1D8, LONP2, TSC22D2, GLIPR1L1, GRM7, PTPN4, TRPM7, DPY19L2P2
